Relations of Homo sapiens ZNF500 in curated interaction databases, through Pathway Commons

ZNF500 interacts with FARS2 (IntAct/BioGRID) [PMID 32296183]; GFAP (IntAct) [PMID 32814053]; HEXIM2 (IntAct/BioGRID) [PMID 32296183]; HTRA2 (IntAct) [PMID 32814053]; HTT (IntAct) [PMID 32814053]; JPH3 (IntAct) [PMID 32814053]; PHF1 (IntAct/BioGRID) [PMID 32296183]; PRNP (BioGRID) [PMID 36543142]; SPRED1 (IntAct) [PMID 32814053]; TOP3B (BioGRID) [PMID 35748872]; ZKSCAN8 (BioGRID) [PMID 33961781]; ZNF174 (BioGRID) [PMID 33961781]; ZNF397 (IntAct/BioGRID) [PMID 26186194, 28514442, 33961781].